ZNF708 (zinc finger protein 708)
Homo sapiens, DoRothEA, low-confidence levels D and E

Confidence scale: A (highest, curated) to E (lowest, predicted from motifs or co-expression)

Confidence E, positive mode of regulation (610):
TAB3, INF2, LCOR, ZNF253, GALNT9, GMPR2, CSNK1A1L, PRKD2, LIG1, TRMT44, CDH17, GPR162, CCDC14, NBPF9, NELFA, PGS1, ZBTB37, CCNG2, N4BP2L2, ZFP30, KLK4, ANKS1A, NAA35, RALGAPB, MROH7,
FAM13A, RFX3, ATAD5, ELK4, MGME1, PPEF2, ZC3H8, C9orf153, TMC3, DMTN, GSG1, PHETA1, RDH8, GALNT5, CUL5, KIAA1586, TNFSF12, ETNK1, PPM1F, LMNTD1, PRCC, MAP3K1, ZNF326, CT62, NSUN6,
TRIM34, UFM1, EIF3H, TMEM165, MOV10L1, PRMT2, UGT1A3, ZNF611, MKNK2, XPO4, SFT2D2, PABIR3, CLCN3, SLC38A1, KHDC4, NDUFB7, MED15, ZNF738, RPAP2, TRIM14, SLA, NMT1, P4HTM, ARHGAP25, ZNF431,
PLCG2, DAND5, PMPCA, RORA, H1-8, MIEF2, SIRAL2, LY6D, RUNX1T1, C6orf118, COQ10A, SERPINB9, TEAD1, IFT70B, OSBP2, SLCO4C1, UGT1A4, H1-5, NEURL2, ACAP3, PXT1, LGMN, MED23, THNSL2, RELCH,
ULBP1, ZNF620, INTS11, PIN4, MICALL2, DZIP3, DDHD1, MKX, ZNF732, SH2D1B, ANAPC4, ZNF100, RAPGEF3, TRMT13, PAXBP1, SLC10A2, UGGT2, SNX25, ZNF417, PABIR2, ITSN1, ELMOD2, DKK3, TNIP1, KSR1,
RAB9B, GAS7, NOC2L, COL18A1, VPS25, TCF3, ZNF780A, MAEA, ZNF655, TMEM267, ZKSCAN1, PSTK, RAPGEF6, ZNF562, TRIM49D2, TNNT3, AVL9, RPP40, BTG4, PUS7L, RHOF, RBM34, NME7, CENPC, OR10H4,
OR10P1, CLCNKA, PPP1R16A, SPATC1, RAP2C, ITFG1, EPHA7, KCNA2, RPL13, KRTAP6-3, DMPK, USP33, LSM8, DGKH, ZNF358, ZNF254, SLF2, HRCT1, CLPS, AURKC, SNX5, FOXP3, RUBCNL, UIMC1, CEPT1,
TBX5, CDK18, H4C3, PTPN1, NHLRC2, INSYN2B, MESP2, ZFAND5, ZFYVE16, HLA-DMB, MIEF1, ZNF81, CHD9, VARS2, AHCYL1, AGO3, OR10H2, AADAC, XKRX, NACC1, TAGLN, USP35, KIAA1143, NKX3-1, PRMT7,
CPSF6, UBE2E2, SLC17A7, ZNF283, CILP2, KCNJ3, ZC2HC1B, ZNF713, VHL, B4GALNT1, KIF5C, KRTAP5-8, ETS1, TOP1MT, AQP1, TEPSIN, PSMC1, EDDM3A, ZNF791, DGKD, SFPQ, TRMT1, TIA1, DIAPH1, SCYL3,
KRTAP5-6, FSBP, ULBP2, SS18, KCND1, CAND1, PLXNB1, MT1HL1, ZNF621, ZNF70, RBM24, CYP2C8, STK4, KMT5B, ZNF43, PRP4K, CDC40, CYSLTR1, TXNDC11, ZNF808, ADPGK, NPIPA1, NLRC5, DDC, CEP70,
CDC34, SDCBP, TEX38, LGR4, CAPZB, KRTAP5-5, FGD5, BHLHE23, ZDHHC18, PYM1, SDF4, MTFR1L, ZNF37A, WFDC6, GRK6, DNPEP, CHAF1A, HVCN1, LAD1, LIMS1, CATSPERQ, AOPEP, RHOT2, ZNF146, PRPF40A,
SH2D5, SGK1, OTOP2, ZNF507, NPAP1, PPWD1, DOP1A, ZNF234, ZNF827, ZNF587, PDE7A, CEACAM7, PPHLN1, AK7, TDRD9, SLC33A1, FKTN, QTRT2, GOPC, PHLDB1, FLT4, ZNF703, COLGALT1, GYG1, ACTR10,
ADPRH, TNFSF12-TNFSF13, NRBF2, KRTAP3-3, INPP4B, UBAP1L, CACTIN, GXYLT1, RBM26, ADAM17, ADAMTS4, TNRC6A, PAEP, PTAR1, ZNF140, THAP9, MRPS5, RXRA, MCM9, USH1G, HDAC5, CLTCL1, PGGHG, PXDN, WDR11,
ZNF682, PHIP, ZNF189, SLC37A3, TET2, NCKAP5, KLHL42, NDST4, ODF2L, SWT1, TMCC1, SLC12A4, NOB1, TMEM168, SCGB1D4, SLC30A7, DPY19L3, MPIG6B, INO80D, WDR1, KIN, DNHD1, ABCB10, BEX5, ANGEL2,
CACNB2, NCBP3, LRRC24, CRISPLD2, NUP188, N4BP2, NAT10, SCAF11, ZNF286A, DPY19L4, CLC, ARL17A, LTN1, AVPR2, RHOU, TMC4, FAIM, ZNF765, P2RY11, FAM25G, OR10H3, SPIN3, NKAIN4, SIGLECL1, NPB,
TLK1, HOXD4, ZNF426, GNGT2, ALPL, MAP3K19, SLFN5, NCLN, CFAP54, DET1, CEBPZOS, CD47, FAM171A1, ZSCAN4, LRRC30, TRIM38, PSMA5, ZNF484, SCMH1, TREH, PKN2, EHHADH, KRTAP5-10, BRSK2, ZNF334,
VPS8, NECAP1, NIPAL3, EPS15L1, LRRK1, ZNF300, ABHD13, CPTP, GPALPP1, ZNF714, CALHM5, STAB1, ZDHHC6, ICE2, ZNF506, DHH, RNF213, ROBO3, KCNAB2, DNAJB14, TRIM40, NOTCH4, DENND2D, VPS35L, RAB19,
SREBF1, ZNF107, CCNT2, CNNM4, ESRRA, NRROS, PRICKLE3, MDM4, CAMK1, ZNF737, B4GALT1, PGAP3, LY6G6C, PTGDS, ZFYVE28, NUDT9, NFKBIL1, COG3, C5AR2, SMC6, WASHC4, COX6A2, GGT6, STPG1, POLR2J3,
MDM2, FAM156A, ELAC2, SYBU, TBX6, ARID1A, MON2, USP46, GNA12, CMTM4, TMEM161B, NDUFS2, DMRT1, PRCD, CXCL10, HIGD1B, YTHDC2, MGA, PLK3, ZNF207, GCA, WDR82, HNRNPH1, TOP3B, TTC17,
TRIM28, SLCO3A1, ZNF292, ARAP3, ASTN2, SNX20, DOCK9, GRIP2, SPDYE5, PRPS1, ZNF891, OR10H5, ZNF525, PEX1, ZNF736, FBXL6, AKAP11, LDLRAD3, NSUN3, HDGF, NHLRC3, ARMC3, SLC4A5, STRN, IRAK4,
ZSWIM9, DICER1, MRGPRE, FAM25A, EBLN2, RNF207, UBE2L3, ZNF625, KRABD5, ZNF195, LRIG2, SEC22B, PTPRG, MAPKAPK5, PPP4R4, CTDSPL2, SLC35B3, GALNT13, ZNF518A, PLEKHA7, PKP4, ZNF841, ABCA2, DIP2A, FAM91A1,
MAP3K2, SNX27, ZNF721, SMARCAD1, ITGB4, ZNF92, SLC35A5, DNAH17, IZUMO1R, ENPP3, CD46, C19orf47, SPPL2C, OR10H1, LAMC2, BLOC1S6, ZNF430, MPRIP, ZDHHC21, MAP6, WAC, NCOA4, NPAT, PLEKHM1, CCL19,
SERPINA12, ALOX12, ZNF493, KANK2, DCC, ANKK1, ZNG1F, TSSK1B, STMN2, CBY2, CCDC82, YARS1, RIMS1, PHC3, ATAD2B, EDRF1, DENND5B, ZNF397, SLC22A5, KRT32, PDSS1, SMIM20, CELSR1, LRTM2, MRC2,
SSTR5, RAD9A, YAP1, TMX3, KRTAP5-2, ALG10B, LIPE, IDO2, MIER3, ATR, VASP, TMEM45B, SYNPO, UQCC1, POLR2J, RND1, ZBTB14, SETBP1, IBA57, SMC5, WDPCP, SLC10A7, ZNF354C, FBXO22, TOMM6,
SEPSECS, CCDC148, TYW5, PRORY, PLCXD2, TRMT61B, KLHL28, BMF, CNTN1, SCGB1D2
